# PMC9928584-41556 2022 1059 MOESM3 ESM.xlsx-Table 20-Supplementary Table 20 Expression Of ETS Family Transcription Factor Genes Upon ETV6 Loss ETV6

Organism: Homo sapiens
Source: Enrichr library Rummagene transcription factors
Set type: gene sets mined from supplementary tables of open-access papers
Resource: https://rummagene.com/

Genes (26):
- ELF5 (E74 like ETS transcription factor 5)
- FLI1 (Fli-1 proto-oncogene, ETS transcription factor)
- ETS2 (ETS proto-oncogene 2, transcription factor)
- ETV1 (ETS variant transcription factor 1)
- SPIC (Spi-C transcription factor)
- EHF (ETS homologous factor)
- FEV (FEV transcription factor, ETS family member)
- ELK1 (ETS transcription factor ELK1)
- ELK4 (ETS transcription factor ELK4)
- SPIB (Spi-B transcription factor)
- ETV3 (ETS variant transcription factor 3)
- ELK3 (ETS transcription factor ELK3)
- ELF1 (E74 like ETS transcription factor 1)
- SPDEF (SAM pointed domain containing ETS transcription factor)
- ETS1 (ETS proto-oncogene 1, transcription factor)
- ETV5 (ETS variant transcription factor 5)
- ETV2 (ETS variant transcription factor 2)
- ERF (ETS2 repressor factor)
- ERG (ETS transcription factor ERG)
- ETV4 (ETS variant transcription factor 4)
- ELF4 (E74 like ETS transcription factor 4)
- ETV6 (ETS variant transcription factor 6)
- ELF2 (E74 like ETS transcription factor 2)
- ETV3L (ETS variant transcription factor 3 like)
- GABPA (GA binding protein transcription factor subunit alpha)
- SPI1 (Spi-1 proto-oncogene)

Study: PMC9928584
